Driver genes in ES
Homo sapiens, IntOGen compendium of mutational cancer drivers

Parent terms: is a Cancer driver genes, all tumour types

Drivers (6):
- STAG2 (STAG2 cohesin complex component): loss of function, (29% of 21 samples, ICGC_WGS_ES_BOCA_FR_AD_2019); (12% of 77 samples, ICGC_WGS_ES_BOCA_FR_PED_2019); 1 more
- KMT2C (lysine methyltransferase 2C): loss of function, (2% of 112 samples, PEDCBIOP_WGS_ES_IOCURIE_2014)
- EWSR1 (EWS RNA binding protein 1): activating, (2% of 112 samples, PEDCBIOP_WGS_ES_IOCURIE_2014)
- SETD2 (SET domain containing 2, histone lysine methyltransferase): loss of function, (2% of 112 samples, PEDCBIOP_WGS_ES_IOCURIE_2014)
- EZH2 (enhancer of zeste 2 polycomb repressive complex 2 subunit): activating, (3% of 77 samples, ICGC_WGS_ES_BOCA_FR_PED_2019); (3% of 112 samples, PEDCBIOP_WGS_ES_IOCURIE_2014)
- TP53 (tumor protein p53): loss of function, (14% of 21 samples, ICGC_WGS_ES_BOCA_FR_AD_2019); (7% of 112 samples, PEDCBIOP_WGS_ES_IOCURIE_2014) | activating, (6% of 77 samples, ICGC_WGS_ES_BOCA_FR_PED_2019)
